XRN1 (Homo sapiens): relations recorded in MSigDB transcription factor motif sets

XRN1 has its expression controlled by FOXO4; IRF1; IRF8.